Glyphonycteris daviesi: curated Gene Ontology annotations
Source: UniProt-GOA
Evidence codes: ISS sequence or structural similarity

mitochondrial inner membrane (cellular component, GO:0005743)
- MT-CYB (Cytochrome b): located in, ISS
